Organism: Saccharomyces cerevisiae S288C
Source: Alliance of Genome Resources disease annotations
Evidence codes: IEA electronic annotation; IMP mutant phenotype; ISS sequence or structural similarity

Associated genes (9):
- ATP6 (F1F0 ATP synthase subunit a): implicated via orthology, IEA based on mt:ATPase6 (Dme)
- CCC2 (Cu(2+)-transporting P-type ATPase CCC2): implicated via orthology, IEA based on Atp7a (Mmu)
- COX11 (Cox11p): implicated, ISS based on COX11 (Hsa) PMID:38068960
- COX12 (cytochrome c oxidase subunit VIb): implicated, IMP PMID:30038027; ISS based on COX6B1 (Hsa) PMID:30038027
- COX13 (cytochrome c oxidase subunit VIa): implicated via orthology, IEA based on levy (Dme)
- MGM1 (dynamin-related GTPase MGM1): implicated, ISS based on OPA1 (Hsa) PMID:39233737
- MIP1 (DNA-directed DNA polymerase gamma MIP1): implicated via orthology, IEA based on POLG (Hsa)
- SDH2 (succinate dehydrogenase iron-sulfur protein subunit SDH2): implicated, IMP PMID:25736212; ISS based on SDHB (Hsa) PMID:25736212
- VAS1 (valine--tRNA ligase): implicated, IMP PMID:24827421; ISS based on VARS2 (Hsa) PMID:24827421

Further genes annotated to more specific terms (13):
AQY1, COA6, COX15, COX3, LSC2, MRM2, PET191, RNR2, RNR4, RSO55, SCO1, SLM3, tL(UAA)Q

Disease: mitochondrial encephalomyopathy
A heterogenous group of disorders characterized by alterations of mitochondrial metabolism that result in muscle and nervous system dysfunction. These are often multisystemic and vary considerably in age at onset (usually in the first or second decade of life), distribution of affected muscles, severity, and course. (From Adams et al., Principles of Neurology, 6th ed, pp984-5)
Identifier: DOID:890
Synonyms: mitochondrial encephalomyopathies
Parent terms: is a mitochondrial myopathy; is a Metabolic Brain Diseases
Child terms with annotated genes: COX deficiency, infantile mitochondrial myopathy (4); Alpers-Huttenlocher syndrome (2); mitochondrial DNA depletion syndrome 5 (1); mitochondrial DNA depletion syndrome 8A (2); mitochondrial DNA depletion syndrome 14 (1); combined oxidative phosphorylation deficiency 7 (1); MERRF Syndrome (1); MELAS syndrome (3)
